Organism: Danio rerio
Source: Alliance of Genome Resources disease annotations
Evidence codes: IEA electronic annotation

Associated genes (2):
- bnip1a (BCL2 interacting protein 1a): implicated via orthology, IEA based on BNIP1 (Hsa)
- bnip1b (BCL2 interacting protein 1b): implicated via orthology, IEA based on BNIP1 (Hsa)

Disease: spondyloepiphyseal dysplasia, Holling type
A spondyloepiphyseal dysplasia characterized by disproportionate short stature and abnormalities of both the axial and appendicular skeleton with epiphyseal anomalies most prominent that has material basis in homozygous mutation in the BNIP1 gene on chromosome 5q35.
Identifier: DOID:0070825
Synonyms: SEDH
Parent terms: is a autosomal recessive disease; is a spondyloepiphyseal dysplasia
